KLF7 (KLF transcription factor 7)
Homo sapiens, TransmiR v3, ChIP-seq

Level 1: binding at a predicted promoter (6):
- hsa-mir-3185
- hsa-mir-5188
- hsa-mir-4666a
- hsa-mir-12136
- hsa-mir-197
- hsa-mir-4530

Level 2: binding at a promoter supported by high-throughput data (6):
hsa-mir-4730, hsa-mir-6719, hsa-mir-614, hsa-mir-6797, hsa-mir-1303, hsa-mir-6866
